Organism: Homo sapiens
Source: GenCC gene-disease validity submissions

Genes (1):
- NR3C2 (nuclear receptor subfamily 3 group C member 2): definitive (autosomal dominant, Ambry Genetics); definitive (autosomal dominant, ClinGen) PMID:1995640 PMID:9141514; definitive (autosomal dominant, Illumina) PMID:9662404 PMID:9689096; strong (autosomal dominant, Labcorp Genetics (formerly Invitae)) PMID:9662404 PMID:16611713; 2 more

Disease: autosomal dominant pseudohypoaldosteronism type 1
Identifier: MONDO:0008329
